Compounds and their targets, DrugCentral
Organism: Pneumocystis carinii

brodimoprim: Dihydrofolate reductase (P16184; pIC50 7.51; enzyme)
cycloguanil: Dihydrofolate reductase (P16184; pKi 7.63; enzyme)
dapsone: Dihydrofolate reductase (P16184; pIC50 5.82; enzyme)
iclaprim: Dihydrofolate reductase (P16184; pIC50 5.62; enzyme)
methotrexate: Dihydrofolate reductase (P16184; pIC50 9; enzyme)
pyrimethamine: Dihydrofolate reductase (P16184; pKi 8.01; enzyme)
sulfamethoxazole: Dihydrofolate reductase (P16184; pIC50 7; enzyme)
trimethoprim: Dihydrofolate reductase (P16184; pKi 6.82; enzyme)
trimetrexate: Dihydrofolate reductase (P16184; inhibitor; mechanism of action; pKi 9.15; enzyme)
